Set: cytoplasmic translational initiation (GO:0002183)
Species: Caenorhabditis elegans
Database: WormEnrichr library GO Biological Process AutoRIF Predicted zscore
Set type: genes predicted for the term from their co-expression with genes already linked to it

Genes (200):
abi-1, acs-13, air-1, aka-1, apx-1, atx-3, B0261.7, B0432.8, C01F1.6, C04B4.2, C27C12.3, C27D9.1, C42C1.8, C50B6.3, C50E3.5, cbd-1, cdc-25.1, cdc-48.1, ced-3, cey-2, cey-3, cgh-1, chin-1, cpb-3, cpg-1,
cpg-2, cpna-3, cyb-2.1, cyb-2.2, cye-1, D1044.6, dab-1, daf-18, dagl-2, daz-1, deps-1, dgtr-1, dnj-5, edc-3, egg-1, egg-2, egg-3, egg-6, eif-2A, ekl-5, ent-5, era-1, F02E8.4, F18A1.7, F19B10.5,
F23D12.2, F31F6.1, F31F6.2, F33G12.3, F35C11.5, F41G3.6, F41H10.3, F43D2.2, F45F2.10, F48A11.4, F52B5.2, F55A11.7, F55A12.5, F56C9.10, F56C9.3, F56C9.6, fbxa-170, fem-3, fsn-1, gex-5, gfat-2, gla-3, gld-3, gld-4, gldi-5,
gln-5, glp-1, gls-1, gon-14, gpd-1, gras-1, gyg-2, hop-1, hpo-40, hrde-1, hrpk-1, hxk-1, ifet-1, ima-1, ima-2, inx-22, K07H8.2, K09E3.7, K12D12.5, kin-4, larp-5, lat-1, lotr-1, maco-1, marc-3,
meg-1, meg-2, meg-4, memi-1, memi-2, memi-3, mes-1, mex-1, mex-5, mex-6, mina-1, mip-1, mip-2, mre-11, mrp-4, neg-1, nemp-1, nos-1, npp-7, npp-9, ntl-2.2, num-1, oma-2, ooc-3, oops-1,
orc-1, pak-2, par-3, pgap-1, pgm-3, picc-1, pie-1, pos-1, ppm-1.A, ptc-1, ptr-2, puf-10, puf-11, puf-3, puf-5, puf-6, puf-7, pup-2, R04D3.3, rad-54.L, rcor-1, rde-3, rme-2, rml-1, rnp-8,
rpt-1, rskn-1, samp-1, sel-5, set-14, skr-17, slfl-5, snpc-1.2, spn-4, sqv-5, sqv-7, srdf-3, sumv-1, sun-1, sup-17, szy-4, T01C3.3, T11G6.5, T12G3.6, T13F2.6, T22D1.5, T24D1.3, tbp-1, tbx-36, tcab-1,
tcc-1, tdc-1, trcs-1, trcs-2, uba-1, ubxn-6, ufd-3, usip-1, usp28, W05F2.3, W06B4.1, wago-1, wdr-20, wdr-4, wdr-5.3, wee-1.3, xnd-1, Y43E12A.3, Y50D4C.6, zif-1, zipt-11, zipt-7.1, ZK616.5, zwl-1, zyg-11
